Organism: Homo sapiens
Source: SynGO

Annotated genes (9):
- SH3GL2 (SH3 domain containing GRB2 like 2, endophilin A1): PMID 17088211 (intacttissue, em, antibody)
- DTNBP1 (dystrobrevin binding protein 1): PMID 16980328 (intacttissue, em, generic, antibody)
- CLTA (clathrin light chain A): PMID 1325974 (intacttissue, wb, generic, none)
- PRKN (parkin RBR E3 ubiquitin protein ligase): PMID 15480834 (intacttissue, em, antibody)
- SNCA (synuclein alpha): PMID 28052246 (intacttissue, em, wb, generic, antibody)
- SLC17A7 (solute carrier family 17 member 7): PMID 18502731 (intacttissue, wb, generic, antibody)
- DNM1L (dynamin 1L): PMID 23792689 (cultneuron, em, antibody)
- ANXA5 (annexin A5): PMID 8931014 (intacttissue, em, generic, antibody)
- CLTB (clathrin light chain B): PMID 1325974 (intacttissue, wb, generic, none)

Synaptic term: synaptic vesicle membrane
GO term: GO:0030672
